# cGMP effects

Organism: Homo sapiens
Source: Harmonizome dataset Reactome Pathways 2024
Set type: pathway
Association: protein-pathway associations from curated pathways
Measurement: association by literature curation

Genes (16):
IRAG1, ITPR1, KCNMA1, KCNMB1, KCNMB2, KCNMB3, KCNMB4, PDE10A, PDE11A, PDE1A, PDE1B, PDE2A, PDE5A, PDE9A, PRKG1, PRKG2

Link: https://reactome.org/PathwayBrowser/#/R-HSA-418457
